# Histiocytoid cardiomyopathy

Organism: Homo sapiens
Source: Human Phenotype Ontology gene annotations

A type of cardiomyopathy characterized pathologically by hamartomatous lesions of cardiac Purkinje cells.

Genes with this phenotype in their diseases (3):
- HCCS (holocytochrome c synthase): linear skin defects with multiple congenital anomalies 1 (OMIM:309801)
- NDUFB11 (NADH:ubiquinone oxidoreductase subunit B11): linear skin defects with multiple congenital anomalies 1 (OMIM:309801); linear skin defects with multiple congenital anomalies 3 (OMIM:300952, 1/2)
- COX7B (cytochrome c oxidase subunit 7B): linear skin defects with multiple congenital anomalies 1 (OMIM:309801)

Identifier: HP:0005152
Synonyms: Arachnocytosis of the myocardium; Foamy myocardial transformation; Focal lipid cardiomyopathy; Infantile cardiomyopathy with histiocytoid changes; Infantile xanthomatous cardiomyopathy; Isolated cardiac lipidosis
Parent terms: is a Cardiomyopathy
